# adult fruitless P1 (male) neuron

Organism: Drosophila melanogaster
Source: Alliance of Genome Resources curated wild-type expression

Male-specific fruitless neuron with its soma in the dorsal posterior brain, mediolateral to the mushroom body (Kimura et al., 2008). It develops from the DM4 neuroblast (Ren et al., 2016). It extends a primary neurite anterodorsally, which ramifies extensively toward the lateral and medial protocerebrum regions (Kimura et al., 2008). A long prominent neurite crosses the midline through the anterior superior medial protocerebrum, ending at the corresponding contralateral region (Kimura et al., 2008). It has presynaptic sites in the protocerebral bridge (Duhart et al., 2020). These neurons are a subset of the doublesex pC1 neurons (Zhou et al., 2015). It is involved in the decision to initiate courtship song, including pulse and sine song (Philipsborn et al., 2011; O'Sullivan et al., 2018). Its activity can also suppress sleep (Duhart et al., 2020). It expresses the insulin receptor (InR) and is suppressed by insulin from the insulin producing cells of the pars intercerebralis (Zhang et al., 2022). There are approximately 50 of these cells per hemisphere (Ren et al., 2016).

Genes expressed here (4):
- dsx (doublesex): (adult stage, in situ reporter) PMID:31810837; (adult stage, immunohistochemistry) PMID:18786359; 3 more
- elav (embryonic lethal abnormal vision): (adult stage, in situ reporter) PMID:27855059
- fru (fruitless): (adult stage, in situ reporter) PMID:24440391; (adult stage, in situ reporter) PMID:31628317; 3 more
- Optix (optix): (adult stage, in situ reporter) PMID:21315261; (adult stage, in situ reporter) PMID:24440391

Identifier: FBbt:00110621
Synonyms: adult fruitless pMP-e (male) neuron; adult male fruitless pMP-e neuron; adult male fruitless pMP4 neuron; fru-P1
Parent terms: is a adult doublesex pC1 (male) neuron; is a adult central complex neuron; is a adult fruitless pMP-e neuron
